GO term: L-alanine:2-oxoglutarate transaminase activity
Species: Xenopus tropicalis
Database: Gene Ontology annotations
Description: Catalysis of the reaction: L-alanine + 2-oxoglutarate = pyruvate + L-glutamate.
Identifier: GO:0004021
Synonyms: L-alanine:2-oxoglutarate aminotransferase activity
Parent terms: is a L-alanine:oxo-acid transaminase activity
Aspect: molecular function
Evidence codes: IEA electronic annotation; ISS sequence or structural similarity

Genes annotated directly (2):
- gpt (glutamic-pyruvate transaminase (alanine aminotransferase)): enables, IEA; ISS
- gpt2 (glutamic-pyruvate transaminase (alanine aminotransferase) 2): enables, IEA
